abnormal sperm midpiece morphology
Mus musculus, Mouse Genome Informatics, Mammalian Phenotype annotations of single-gene genotypes

any structural anomaly of the highly organized segment of the sperm flagellum which begins at the connecting piece and is characterized by the presence of 9 outer dense fibers (ODFs) that lie outside each of the 9 outer axonemal microtubule doublets and by a sheath of mitochondria that encloses the ODFs and the axoneme; the midpiece terminates about one-fourth of the way down the sperm flagellum at the annulus, which marks the beginning of the principal piece

Identifier: MP:0009831
Parent terms: is a abnormal sperm flagellum morphology
Child terms with annotated genes: abnormal sperm mitochondrial sheath morphology (86); abnormal sperm annulus morphology (17)

Genes whose perturbation gives this phenotype (74):
- Acrbp (proacrosin binding protein): Acrbp<tm1Tba>/Acrbp<tm1Tba> PMID:27303034
- Actl7b (actin-like 7b): Actl7b<tm1(KOMP)Vlcg>/Actl7b<tm1(KOMP)Vlcg> PMID:36617158
- Arl2bp (ADP-ribosylation factor-like 2 binding protein): Arl2bp<em1Visu>/Arl2bp<em1Visu> PMID:31425546
- AU040320 (expressed sequence AU040320): AU040320<tm1b(EUCOMM)Wtsi>/AU040320<tm1b(EUCOMM)Wtsi> PMID:29991750
- Baz1a (bromodomain adjacent to zinc finger domain 1A): Baz1a<tm1.1Sky>/Baz1a<tm1.1Sky> PMID:24244200
- Brdt (bromodomain, testis-specific): Brdt<tm1Djw>/Brdt<tm1Djw> PMID:17728347
- Brwd1 (bromodomain and WD repeat domain containing 1): Brwd1<repro5>/Brwd1<repro5> PMID:18353305
- Ccdc188 (coiled-coil domain containing 188): Ccdc188<em1Osb>/Ccdc188<em1Osb> PMID:39292630
- Ccdc62 (coiled-coil domain containing 62): Ccdc62<repro29>/Ccdc62<repro29> PMID:28339613; Ccdc62<em1Jxia>/Ccdc62<em1Jxia> PMID:28339613
- Cep78 (centrosomal protein 78): Cep78<em2Gpt>/Cep78<em2Gpt> PMID:36206347
- Cetn1 (centrin 1): Cetn1<tm1.1Wbae>/Cetn1<tm1.1Wbae> PMID:23641067
- Cfap157 (cilia and flagella associated protein 157): Cfap157<tm1d(EUCOMM)Hmgu>/Cfap157<tm1d(EUCOMM)Hmgu> PMID:27965440; Cfap157<tm1b(EUCOMM)Hmgu>/Cfap157<tm1b(EUCOMM)Hmgu> PMID:27965440
- Cfap44 (cilia and flagella associated protein 44): Cfap44<em1Pfr>/Cfap44<em1Pfr> PMID:29449551
- Cfap69 (cilia and flagella associated protein 69): Cfap69<tm1b(KOMP)Wtsi>/Cfap69<tm1b(KOMP)Wtsi> PMID:29606301
- Cmtm4 (CKLF-like MARVEL transmembrane domain containing 4): Cmtm4<em1Wlh>/Cmtm4<em1Wlh> PMID:30867229
- Cnbd2 (cyclic nucleotide binding domain containing 2): Cnbd2<tm1Dwac>/Cnbd2<tm1Dwac> PMID:24339785
- Cox7b2 (cytochrome c oxidase subunit 7B2): Cox7b2<em1Smtb>/Cox7b2<em1Smtb> PMID:34326397
- Dcaf17 (DDB1 and CUL4 associated factor 17): Dcaf17<tm1.1Assi>/Dcaf17<tm1.1Assi> PMID:29907856
- Dnah2 (dynein, axonemal, heavy chain 2): Dnah2<em1(IMPC)Tcp>/Dnah2<em1(IMPC)Tcp> PMID:33968937
- Dpy19l2 (dpy-19 like 2): Dpy19l2<tm1Lex>/Dpy19l2<tm1Lex> PMID:22764053
- Eno4 (enolase 4): Eno4<Gt(RRF299)Byg>/Eno4<Gt(RRF299)Byg> PMID:23446454
- Fam170a (family with sequence similarity 170, member A): Fam170a<em1Osb>/Fam170a<em1Osb> PMID:32588889
- Fbxo24 (F-box protein 24): Fbxo24<em1Syu>/Fbxo24<em1Syu> PMID:38470475
- Fsip1 (fibrous sheath-interacting protein 1): Fsip1<em1Nali>/Fsip1<em1Nali> PMID:33901807
- Gk2 (glycerol kinase 2): Gk2<em#Juhu>/Gk2<em#Juhu> PMID:28852571
- Gorasp2 (golgi reassembly stacking protein 2): Gorasp2<tm1.1Maal>/Gorasp2<tm1.1Maal> PMID:28617811
- Gpx4 (glutathione peroxidase 4): Gpx4<tm4Marc>/Gpx4<+> PMID:25922076
- Gsk3a (glycogen synthase kinase 3 alpha): Gsk3a<tm1.2Svij>/Gsk3a<tm1.2Svij> PMID:25568307; Gsk3a<tm1.2Svij>/Gsk3a<+> PMID:25568307
- Iqch (IQ motif containing H): Iqch<em2Alfon>/Iqch<em2Alfon> PMID:36975404
- Kcng4 (potassium voltage-gated channel, subfamily G, member 4): Kcng4<tm1(KOMP)Vlcg>/Kcng4<tm1(KOMP)Vlcg> PMID:27677211
- Kpna2 (karyopherin subunit alpha 2): Kpna2<em1Alfon>/Kpna2<em1Alfon> PMID:37456838
- Lrp8 (low density lipoprotein receptor-related protein 8, apolipoprotein e receptor): Lrp8<tm1Her>/Lrp8<tm1Her> PMID:12695510
- Mff (mitochondrial fission factor): Mff<Gt(AZ0438)Wtsi>/Mff<Gt(AZ0438)Wtsi> PMID:33476744
- Mtmr14 (myotubularin related protein 14): Mtmr14<tm1Ckq>/Mtmr14<tm1Ckq> PMID:30412589
- Ncoa5 (nuclear receptor coactivator 5): Ncoa5<tm1Hxia>/Ncoa5<+> PMID:31664153
- Nectin2 (nectin cell adhesion molecule 2): Nectin2<tm1Smu>/Nectin2<tm1Smu> PMID:12801998; Nectin2<tm1Vrr>/Nectin2<tm1Vrr> PMID:10733589
- Nsun7 (NOL1/NOP2/Sun domain family, member 7): Nsun7<Ste5Jcs1>/Nsun7<Ste5Jcs1> PMID:17442852
- Nup210l (nucleoporin 210-like): Nup210l<Tg(Gt(ROSA)26Sor-EGFP)130910Eps>/Nup210l<Tg(Gt(ROSA)26Sor-EGFP)130910Eps> PMID:20034429
- Odf1 (outer dense fiber of sperm tails 1): Odf1<tm1Shf>/Odf1<tm1Shf> PMID:22037768
- Odf2 (outer dense fiber of sperm tails 2): Odf2<Gt(XL169)Byg>/Odf2<+> PMID:20550699
- Pdcl2 (phosducin-like 2): Pdcl2<em1Ncvc>/Pdcl2<em1Ncvc> PMID:36278277
- Pfn3 (profilin 3): Pfn3<em1Hsc>/Pfn3<em1Hsc> PMID:34869336; Pfn3<em2Hsc>/Pfn3<em2Hsc> PMID:34869336; Pfn3<em3Hsc>/Pfn3<em3Hsc> PMID:34869336
- Pfn4 (profilin family, member 4): Pfn4<em1Hsc>/Pfn4<em1Hsc> PMID:35950913; Pfn4<em2Hsc>/Pfn4<em2Hsc> PMID:35950913
- Pip5k1a (phosphatidylinositol-4-phosphate 5-kinase, type 1 alpha): Pip5k1a<tm1.1Tba>/Pip5k1a<tm1.1Tba> PMID:22321832
- Poc1b (POC1 centriolar protein B): Poc1b<em1Xjzha>/Poc1b<em1Xjzha> PMID:37070736
- Ppp1cc (protein phosphatase 1 catalytic subunit gamma): Ppp1cc<tm1Var>/Ppp1cc<tm1Var> PMID:17301292
- Ppp3cc (protein phosphatase 3, catalytic subunit, gamma isoform): Ppp3cc<tm1.1Osb>/Ppp3cc<tm1.1Osb> PMID:26429887
- Ppp3r2 (protein phosphatase 3, regulatory subunit B, alpha isoform (calcineurin B, type II)): Ppp3r2<em1Osb>/Ppp3r2<em1Osb> PMID:26429887
- Prm2 (protamine 2): Prm2<em1Hsc>/Prm2<em1Hsc> PMID:27833122; Prm2<em2Hsc>/Prm2<em2Hsc> PMID:27833122
- Qrich2 (glutamine rich 2): Qrich2<em1Xdz>/Qrich2<em1Xdz> PMID:30683861
- Selenop (selenoprotein P): Selenop<tm2Rfb>/Selenop<tm2Rfb> PMID:17311913
- Slc26a8 (solute carrier family 26, member 8): Slc26a8<tm1Ggac>/Slc26a8<tm1Ggac> PMID:17517695
- Spag6l (sperm associated antigen 6-like): Spag6l<tm1Jfs>/Spag6l<tm1Jfs> PMID:12167721
- Spata33 (spermatogenesis associated 33): Spata33<em1Osb>/Spata33<em1Osb> PMID:34446558
- Spata6 (spermatogenesis associated 6): Spata6<tm1a(KOMP)Wtsi>/Spata6<tm1a(KOMP)Wtsi> PMID:25605924
- Spem2 (SPEM family member 2): Spem2<em1Smoc>/Spem2<em1Smoc> PMID:38421455
- Sun3 (Sad1 and UNC84 domain containing 3): Sun3<em1Qsh>/Sun3<em1Qsh> PMID:32156700
- swm2: swm2/swm2 PMID:16920728
- Sypl1 (synaptophysin like 1): Sypl1<tm1b(KOMP)Wtsi>/Sypl1<tm1b(KOMP)Wtsi> PMID:37607933
- Tbc1d21 (TBC1 domain family, member 21): Tbc1d21<em1Osb>/Tbc1d21<em1Osb> PMID:33536340; Tbc1d21<tm1.1Yhln>/Tbc1d21<tm1.1Yhln> PMID:32976492
- Tekt4 (tektin 4): Tekt4<tm1Zuk>/Tekt4<tm1Zuk> PMID:17244819
- Tmem225 (transmembrane protein 225): Tmem225<em1Jliu>/Tmem225<em1Jliu> PMID:38246484
- Tmf1 (TATA element modulatory factor 1): Tmf1<tm1Unir>/Tmf1<tm1Unir> PMID:20691678
- Tmprss12 (transmembrane (C-terminal) protease, serine 12): Tmprss12<em1Huizh>/Tmprss12<em1Huizh> PMID:35547804
- Tnp2 (transition protein 2): Tnp2<tm1Mzh>/Tnp2<tm1Mzh> PMID:11585907
- Tpte (transmembrane phosphatase with tensin homology): Tpte<tm1Osb>/Tpte<tm1Osb> PMID:31776261
- Tsks (testis-specific serine kinase substrate): Tsks<em1Osb>/Tsks<em1Osb> PMID:36881620
- Tssk3 (testis-specific serine kinase 3): Tssk3<em1Osb>/Tssk3<em1Osb> PMID:36306217
- Tssk4 (testis-specific serine kinase 4): Tssk4<tm1.1Lgyu>/Tssk4<tm1.1Lgyu> PMID:25361759
- Ttc21a (tetratricopeptide repeat domain 21A): Ttc21a<em1Fzh>/Ttc21a<em1Fzh> PMID:30929735
- Ttc29 (tetratricopeptide repeat domain 29): Ttc29<em1Fzh>/Ttc29<em1Fzh> PMID:31735294
- Ttll1 (tubulin tyrosine ligase-like 1): Ttll1<Gt(OST372941)Lex>/Ttll1<Gt(OST372941)Lex> PMID:20442420
- Tulp2 (TUB like protein 2): Tulp2<em1Huizh>/Tulp2<em1Huizh> PMID:33763418
- Ube2b (ubiquitin-conjugating enzyme E2B): Ube2b<tm1Jhjh>/Ube2b<tm1Jhjh> PMID:8797826

Further genes annotated to more specific terms (60):
Agbl5, Agfg1, Akap4, Armc12, Atat1, Bcorl1, Bmi1, Cabs1, Ccdc159, Ccdc183, Ccdc38, Ccnyl1, Cdk16, Cfap119, Cfap52, Cfap65, Cnot7, Ct55, Ddhd1, Dlec1, Dnah10, Dnah8, Drc7, Fam50b, Galnt3,
Golga2, Gopc, Guf1, Gykl1, Henmt1, Ica1l, Katnal2, Lancl1, Lrrc46, Misfa, Mns1, Osbp2, Pick1, Pla2g3, Pmfbp1, Prss50, Prss55, repro3, Rpl39l, Rsph6a, Rxrb, Sec23ip, Septin12, Septin4, Slc22a14,
Slc72a1, Slc9a8, Slirp, Smap2, Spef2, Taldo1, Tex44, Tysnd1, Vdac3, Vps13a
